Organism: Saccharomyces cerevisiae S288C
Source: Saccharomyces Genome Database phenotype annotations

Genes whose perturbation gives this phenotype (20):
- MRPL7 (mitochondrial 54S ribosomal protein uL5m MRPL7): null, homozygous diploid, competitive growth, Relative fitness score: 1.35 PMID:19321002
- RSA3 (Rsa3p): null, homozygous diploid, competitive growth, Relative fitness score: 1.01 PMID:19321002
- MRM2 (21S rRNA (uridine2791-2'-O) methyltransferase): null, homozygous diploid, competitive growth, Relative fitness score: 2.18 PMID:19321002
- CIN2 (GTPase-activating protein CIN2): null, homozygous diploid, competitive growth, Relative fitness score: 0.95 PMID:19321002
- ISY1 (Isy1p): null, homozygous diploid, competitive growth, Relative fitness score: 1.37 PMID:19321002
- MRPL16 (mitochondrial 54S ribosomal protein uL16m MRPL16): null, homozygous diploid, competitive growth, Relative fitness score: 1.6 PMID:19321002
- CDC26 (anaphase promoting complex subunit CDC26): null, homozygous diploid, competitive growth, Relative fitness score: 2.31 PMID:19321002
- SEM1 (proteasome regulatory particle lid subunit SEM1): null, homozygous diploid, competitive growth, Relative fitness score: 1.5 PMID:19321002
- XBP1 (Xbp1p): null, homozygous diploid, competitive growth, Relative fitness score: 0.84 PMID:19321002
- SRP40 (Srp40p): null, homozygous diploid, competitive growth, Relative fitness score: 1.46 PMID:19321002
- YGL072C: null, homozygous diploid, competitive growth, Relative fitness score: 1.83 PMID:19321002
- RPL26A (60S ribosomal protein uL24 RPL26A): null, homozygous diploid, competitive growth, Relative fitness score: 1.01 PMID:19321002
- ACO1 (aconitate hydratase ACO1): null, homozygous diploid, competitive growth, Relative fitness score: 1.03 PMID:19321002
- DPB4 (DNA polymerase epsilon noncatalytic subunit): null, homozygous diploid, competitive growth, Relative fitness score: 2.17 PMID:19321002
- NKP2 (Nkp2p): null, homozygous diploid, competitive growth, Relative fitness score: 1.07 PMID:19321002
- RPA14 (DNA-directed RNA polymerase I subunit RPA14): null, homozygous diploid, competitive growth, Relative fitness score: 1.14 PMID:19321002
- HUB1 (ubiquitin-like protein HUB1): null, homozygous diploid, competitive growth, Relative fitness score: 0.99 PMID:19321002
- RPP2A (ribosomal protein P2 RPP2A): null, homozygous diploid, competitive growth, Relative fitness score: 1.18 PMID:19321002
- TOM1 (E3 ubiquitin-protein ligase TOM1): null, homozygous diploid, competitive growth, Relative fitness score: 3.41 PMID:19321002
- MDM30 (SCF ubiquitin ligase complex subunit MDM30): null, homozygous diploid, competitive growth, Relative fitness score: 1.6 PMID:19321002

Phenotype: resistance to chemicals: increased (disodium 4,7-diphenyl-1,10-phenanthroline 4',4''-disulfonate)
Parent terms: is a resistance to chemicals: increased
